# palmitoyltransferase complex

Organism: Homo sapiens
Source: Gene Ontology annotations
Aspect: cellular component
Evidence codes: IBA biological aspect of ancestor; IDA direct assay; IPI physical interaction

A protein complex with palmitoyltransferase activity.

Genes annotated directly (3):
- GOLGA7 (golgin A7): part of, IDA PMID:16000296; IPI PMID:38182928; IBA
- GOLGA7B (golgin A7 family member B): part of, IBA
- ZDHHC9 (zDHHC palmitoyltransferase 9): part of, IDA PMID:16000296; IPI PMID:38182928

Further genes annotated to more specific terms (8):
ORMDL1, ORMDL2, ORMDL3, SPTLC1, SPTLC2, SPTLC3, SPTSSA, SPTSSB

Identifier: GO:0002178
Parent terms: is a transferase complex
Child terms with annotated genes: serine palmitoyltransferase complex (8)
